Rab-protein geranylgeranyltransferase complex
Gallus gallus, Gene Ontology annotations

An protein-containing complex which catalyzes of the transfer of a geranyl-geranyl group from geranylgeranyl pyrophosphate to a Rab protein. In mammals it is composed of an alpha and a beta subunit, and associates with an accessory protein Rep (Rab escort protein).

Identifier: GO:0005968
Synonyms: GGTase-II complex; Rab geranylgeranyltransferase complex; RabGGTase complex
Parent terms: is a transferase complex; part of cytoplasm
Aspect: cellular component
Evidence codes: IBA biological aspect of ancestor; IEA electronic annotation

Genes annotated directly (2):
- CHM (CHM, Rab escort protein 1): part of, IEA; IBA
- RABGGTB (Rab geranylgeranyltransferase beta subunit): part of, IBA; IEA
